Disease: Femoral Fractures
Species: Homo sapiens
Database: Rat Genome Database disease ontology annotations
Description: Fractures of the femur.
Identifier: DOID:9008763
Synonyms: Femoral Fracture; femur fracture
Parent terms: is a Bone Fractures; is a Leg Injuries
Child terms with annotated genes: Hip Fractures (1)
Evidence codes: EXP inferred from experiment; IAGP association of genotype and phenotype; IDA direct assay; ISO sequence orthology

Genes annotated directly (29):
- GDF5 (growth differentiation factor 5): treatment, IDA PMID:25543012
- ACVR2A (activin A receptor type 2A): ISO PMID:9076583
- IL10 (interleukin 10): ISO PMID:21442011
- BMP7 (bone morphogenetic protein 7): EXP from CTD PMID:16234978; ISO PMID:9626398
- CXCR4 (C-X-C motif chemokine receptor 4): ISO PMID:25181476
- DKK1 (dickkopf Wnt signaling pathway inhibitor 1): ISO PMID:21773994
- CXCL12 (C-X-C motif chemokine ligand 12): treatment, ISO PMID:25181476
- IL6 (interleukin 6): ISO PMID:21442011
- LEP (leptin): ISO PMID:21276361
- COL1A1 (collagen type I alpha 1 chain): IAGP from ClinVar PMID:25741868 | treatment, ISO PMID:12412812
- MSX1 (msh homeobox 1): ISO PMID:16451220
- S100B (S100 calcium binding protein B): ISO PMID:14504167
- FGFR1 (fibroblast growth factor receptor 1): ISO PMID:11704499
- TIMP3 (TIMP metallopeptidase inhibitor 3): disease progression, ISO PMID:31691506
- MSX2 (msh homeobox 2): ISO PMID:16451220
- FGF2 (fibroblast growth factor 2): ISO PMID:11704499
- COL1A2 (collagen type I alpha 2 chain): IAGP from ClinVar PMID:25741868
- BMPR2 (bone morphogenetic protein receptor type 2): ISO PMID:9626398
- IL1A (interleukin 1 alpha): ISO PMID:21442011
- NF1 (neurofibromin 1): ISO PMID:8820972
- POSTN (periostin): ISO PMID:19006175
- CLCN7 (Cl-/H+ antiporter 7): IAGP from ClinVar PMID:25741868
- IL2 (interleukin 2): ISO PMID:21442011
- LEF1 (lymphoid enhancer binding factor 1): ISO PMID:16459154
- BMP4 (bone morphogenetic protein 4): ISO PMID:10701160 | treatment, IDA PMID:12810166; ISO PMID:15352071
- CXCL1 (C-X-C motif chemokine ligand 1): ISO PMID:21442011
- MIR222 (microRNA 222): ameliorates, ISO PMID:27545451 | disease progression, ISO PMID:31691506
- CSF2 (colony stimulating factor 2): ISO PMID:21442011
- TCIRG1 (T cell immune regulator 1, ATPase H+ transporting V0 subunit a3): IAGP from ClinVar PMID:25741868

Further genes annotated to more specific terms (1):
- ITGB3 (integrin subunit beta 3)
